# basal plate of p3

Organism: Mus musculus
Source: Enrichr library Allen Brain Atlas
Set type: genes expressed above or below the brain average in a brain structure
Resource: http://www.brain-map.org/

Up-regulated or higher (301):
Aadac, Abca1, Abra, Actl9, Adamts2, Adcyap1, Adgrv1, Adh7, Agmat, Aldh1a1, Aldh1l1, Aldh1l2, Alg9, Alppl2, Amn, Ankrd1, Aplf, Aqp7, Arhgap24, Arhgap29, Arhgap6, Arsk, Art4, Aspn, B3galt4,
Bace2, Baiap2l1, Batf3, Bet1, Bik, Bnip2, Bpifb3, C1ORF158, C2cd3, C6ORF120, C6ORF211, Cabyr, Casq1, Ccdc7a, Ccnb1, Ccnd3, Cd200r1, Cd44, Cdca7, Cdhr2, Cdk20, Cfap251, Cftr, Cgn, Chaf1a,
Chrm5, Chrna5, Chrnb3, Cln3, Clptm1l, Cmbl, Col11a1, Commd5, Cpne2, Cpxm2, Crebzf, Crip1, CSHL1, Csrp1, Ctps1, Ctxn2, Cwc15, Cxcl13, CYP2F1, Ddc, Dennd1b, Dera, Dhrs7c, Dpagt1, Dppa4,
Drd2, Duoxa1, Eaf2, Efcab5, Efcab7, Ehf, Emcn, En1, Enox2, Epx, Etaa1, F13b, F2, F2r, F3, Fabp5, Fah, Fam110c, Fam184a, Fank1, Fbln1, Fgf21, Fgf3, Fgl2, Foxa1,
Foxr1, Fpr2, Frmpd2, G3bp1, Gabrp, Gast, Gch1, Gdf2, Gfra4, Ghsr, Gk, Gsta3, Gucy2c, Habp2, Hcrt, Hdc, Hmgcs2, Hsf5, Hydin, Iapp, Icam4, Ifna4, Igf2, Igsf10, Il12a,
Il13ra1, Il1b, Il9r, Ino80c, Iqck, Isl2, Itgb6, Itpripl1, Jag1, Kcnd3, Kcnh6, Kcns3, KIAA1804, Klhl1, Krcc1, Krt14, Krt16, Krt31, Lair1, Lap3, Lat, Lbh, Lca5l, Lck, Lcn8,
Ldoc1, Lipa, Lix1, Lmo2, Lrch1, Lrrc3b, Ly6d, Ly96, Lyzl4, Macrod1, Magohb, Ebf3, Mfng, Mrc1, Pip, Mthfd2, Mtmr10, Muc13, Myl6b, Myl9, Mylk, Mynn, Myoc, Nanos1, Ncapg,
Nfil3, Nox4, Npas1, Nrap, Nsun4, Ntn1, Ntsr1, Nudt1, Nup155, Nupr1, Nutf2, Or4k1, Or51b6, Or51i1, Or5a1, OR7A17, P2rx1, P2rx3, P2ry10, Pabpc4, Pabpc4l, Pard6g, Pbx3, Pcdhb3, Ggt1,
Pglyrp1, Phospho2, Pitx2, Piwil4, Pla2r1, Plb1, Plekhg1, Pmch, Pms1, Pnpla2, Pold2, Pou4f3, Ppp3r2, Prmt7, Prrt4, Pthlh, Ptpn7, Pyy, Qpct, Qrich2, Rab27a, Rab38, Rab7b, Rabgap1l, Rbbp6,
Rbm4b, Rbmx2, Rchy1, Reep3, Ret, Retreg1, Rgr, Rgs1, Rhcg, Rhebl1, Rhod, Rilp, Riok2, Rnase12, Rnase4, Rpap2, Sardh, Sdc2, Sdc4, Sema4b, Sema4d, Shd, Shisa2, Sirt3, Slc10a1,
Slc10a4, Slc13a3, Slc18a2, Slc25a24, Slc44a4, Slc6a16, Slc6a3, SLCO1B3, Slitrk6, Smpd2, Snai3, Spats1, Spats2l, Spns3, Sstr1, Sycp1, Tacr3, Tap2, Tdrd9, Terb1, Tgfbr1, Th, Thbs3, Tiprl, Tlr6,
Tmbim6, Tmem132c, Tmem219, Tmprss11e, Tmprss3, Tnfrsf17, Tnnt1, Tor1b, Tpd52l1, Trhr, Ttll3, Ucp2, UGT1A4, Ung, Vash2, Blm, Vwa1, Vwce, Vwde, Wee2, Wfdc5, Wnt7b, Ydjc, Zng1, Zswim1,
Zswim5

Down-regulated or lower (300):
Tfap2b Arl5b Pak6 Mbd4 Sh3gl1 Chst10 Tmem190 Mmut Sema3g Laptm4b Psmd12 Kdm5c LOC102288414 Cc2d1b Msh5 Smarca4 Tnfaip8 Penk Dlg5 Zfp687 Mtus2 Prdm16 Reln Cyp24a1 ZNF799
Sowahb Ccdc57 Apobr Susd2 Bsdc1 Nfam1 Rps6ka2 Brcc3 Gtf2a1 C9ORF131 Gucy2d Abcg8 Greb1l C10ORF71 Lrrc34 Socs3 Gnai3 SIGLEC8 C4ORF17 Nup153 Amt Plpp5 B3galt1 Il20 Polh
Tbc1d22b Satb2 Zfp771 Mga Zdhhc21 Krt35 Cd72 Slco1c1 Ccdc117 Reg3a Lcn6 C9ORF117 Nanos2 Zfp341 Aoc3 Med10 C9ORF173 MORC2 Cic Qtrt1 Lzts1 Meig1 Rasef Kcnab1 Msl2
Ppargc1b Map3k8 Gng12 Itpr1 Trmt61a Mpp7 Sh3pxd2a Slc35d1 Slc2a10 Tmem237 Prss22 Mettl4 Ephx1 Arl4d Rnf103 Lims1 Mllt6 Ppp1ca Zc3h7b Tnrc18 Myh9 Slc13a1 Mybpc1 Cep55 Pla2g2f
Csgalnact1 Wscd2 Crx Psen2 Col27a1 LOC100506944 Pgap3 Shc4 Adnp Neb Net1 Ctnna2 Nr2f6 ATP5J2-PTCD1 Selenoi Dpep3 Col5a3 Pitpnm3 Il21r B3gnt2 Srsf7 Bcl11a Gmeb2 Atf6 C20ORF173
Zfp146 Kif21b Cpt1a Taf5 Krt75 Mapk4 Dpp3 Ptk7 Hecw1 Klrb1 Rnf7 Arl11 Pdia2 Gstm2 Sgo1 C1ORF115 Tbl1x Kntc1 Fibcd1 Sftpc Utrn Phf5a Prdm10 Stk17b Katnal2
Spry2 Slc35e4 Mbip Ca1 Hebp2 Pspn Zfp516 Bcorl1 Slf1 Folr1 Bmp3 Ralgps1 Metap1 B3gnt7 Layn Npvf Ehd2 Jmjd1c Khsrp Phf7 Msh6 Dpys Npepl1 Rin3 Arhgap33
Cables1 Tiparp Polq Atf5 Kcp Dusp4 Apol8 Mbd2 Zcchc3 Mageb5 Pard3b Exoc8 Rbm15 C17ORF59 Odad1 Hunk Tgm6 Ss18 Hgf Golga7b Irf4 Awat1 Myo9b Prlhr Wdr12
Rnf19b Sun3 Cnot8 Psmb6 Dedd2 Adam17 Hoxa2 Chsy3 Krt20 Lemd3 Rev3l Ttll4 Fsip1 Pcdhgb4 Tubgcp6 Iho1 Ap1ar Mindy4 Boc Slc5a7 Pycr1 Slc30a7 Mfsd11 Napa Gpam
Rnaseh1 Hrh1 Gpr176 Hpgds Cox6a1 AMELY Midn Sycp3 Trim36 Ccdc34 Rhbdl3 Psen1 Mcm7 Map2k7 Smurf2 Nagk Rab3b Rps6ka5 Kdm6a Ascc3 Cebpe Ccdc18 Foxi3 Bmal1 Qrich1
Gabpa Tm2d2 Tmem74 Mia2 Utp25 E2f2 Dnajb14 Ccl5 Dusp9 Zfp609 Il20ra Loxl2 Pik3cb Plac8l1 Ros1 Mphosph10 Umodl1 Cklf Mxd1 KIAA1324L Tesk1 C2ORF81 Endou Atl2 Zfp652
Cdk6 Vps45 Mnt Aass H1f3 Psmd8 Hmbs Hgs Gml KIAA1377 Ptprh Tsga10 C1ORF21 Taf11 Ppp1r2 Pcdhgb6 Septin2 Ctsz Ankrd35 Suox Sall3 KIAA0101 Adra1a Ift54 Evx1
